# RYR2

Organism: Homo sapiens
Source: Harmonizome dataset Pathway Commons Protein-Protein Interactions
Set type: interacting protein
Association: protein-protein associations from low-throughput or high-throughput protein-protein interaction data
Measurement: association by data aggregation

ryanodine receptor 2 (cardiac). This gene encodes a ryanodine receptor found in cardiac muscle sarcoplasmic reticulum. The encoded protein is one of the components of a calcium channel, composed of a tetramer of the ryanodine receptor proteins and a tetramer of FK506 binding protein 1B proteins, that supplies calcium to cardiac muscle. Mutations in this gene are associated with stress-induced polymorphic ventricular tachycardia and arrhythmogenic right ventricular dysplasia. [provided by RefSeq, Jul 2008] (NCBI Entrez Gene Database, 6262)

Genes (266):
CFD, KRT6A, SYT5, MIA2, NPHS1, ALB, LDB3, PALB2, ST13, AP1M1, GARIN5B, CST3, ACTN3, SNTA1, RHO, RASGRP4, CALM1, SNHG32, UBB, GRIN1, TFG, SQOR, NFATC1, ITPR1, AKAP6,
PRKACA, MYBPC3, TTPAL, IGHG1, SLC17A7, APOA4, HSP90AB1, APOE, DMD, SERPING1, RESF1, CALD1, KRT5, DES, KCNMA1, C4A, PCED1B, TNNI2, VCL, CROT, GRIN2A, TRAPPC11, PPP2R1A, HSPD1, DGKG,
QTRT2, MYL4, DERL1, CAMK2B, CPLX1, RASGRP2, NEFL, CAMK2G, PLA2G4F, TCAP, PLAG1, PRKCB, HSPA7, CAMK2A, SMAD5, STXBP1, CDCP1, PPP3CA, SNAP25, TPM2, AHSA1, ATM, TPM4, LAT, MYLK3,
MYL2, CLCA2, PEG3, LGALS3, PPFIA3, MYH6, CDC45, PSME2, HSPA2, GRAP2, GSN, PPFIA4, CAMK2D, RIMS1, CFTR, OR3A2, BCR, SNX4, CHKB, PRSS3, B3GNT9, PPFIA2, SACS, SORBS3, GRIN2D,
ITGB5, NFATC2, RASGRF1, EXOC6, PPP3R1, PRKCD, NFATC3, SETX, RANBP2, HPX, AHSG, PYGL, RYR3, TNNI3, PRKAR2A, PRSS3P2, PHC3, SPAST, TNNT1, KRT6B, MYL1, SPATA31A7, ZNF292, MYL6, KRT1,
OR8D2, NCOA3, S100A7, THRAP3, TIAM1, FKBP1B, TPM3, CFB, OBSL1, MYBPC2, MYH8, SCN5A, LMOD1, CSE1L, ITIH1, KRT14, TNNT3, ACTN2, TNNT2, HOMER1, SLC25A13, RAB3A, XPO1, MYH3, TTN,
RANBP3, AGA, APOC3, CNGA1, ADRA1B, JARID2, PRKCZ, CRB1, CACNA1I, SLA2, RASGRP1, TPM1, GJC2, SYT1, GCN1, PCDH1, PLA2G4A, TERF1, HBA2, KRT9, PPP1CC, PRKACG, TERF2, UBC, PDZRN4,
IGKC, F2, PRKAR2B, AIFM1, SGO2, GRIN2B, PPBP, TSC22D1, AP4E1, OR2T6, CAMTA1, FGA, UNC13B, THEM6, PF4V1, GRIN2C, PYGM, AMPD3, CEP44, PYGB, RACK1, ACTA2, KIAA0232, DLG4, ACTG2,
TLN1, ITGA1, RYR1, SCAF1, PDE4B, GFAP, KLK3, PPP1CA, VAMP2, TMOD1, CACNA1C, PXN, MDM2, TLN2, RLF, PPP1CB, STX1A, DCD, FN1, SH3BP5, PRKCA, APOC2, MYL6B, HSPA1L, PPFIA1,
IGDCC4, NLRC4, PPP3CB, CNGB1, APOC1, CABLES1, KRT13, MYL3, CFH, SORBS1, NEB, DDB1, SRI, MYH11, AKAP9, MYL12B, DICER1, KRT16, RASGRF2, F7, SLC1A5, TNNC2, TSPOAP1, ITGA2, TNNI1,
MYBPC1, PRKACB, MYL9, HP, ELOB, APOA2, KRT10, SLC9A8, ZNF232, GABBR1, ETF1, APOA1, CNOT1, TTR, TNNC1, VIM

Link: http://www.ncbi.nlm.nih.gov/gene/6262
